Organism: Macaca mulatta
Source: Gene Ontology annotations
Aspect: biological process
Evidence codes: IBA biological aspect of ancestor; IEA electronic annotation

Genes annotated directly (3):
- CGAS (cyclic GMP-AMP synthase): involved in, IEA; IBA
- FANCB (FA complementation group B): involved in, IBA
- KLHL15 (kelch like family member 15): involved in, IEA; IBA

Genes annotated directly: involved in, IEA (17):
ABL1, C1QBP, FBH1, FIGNL1, FIRRM, KAT5, KMT5A, MAD2L2, MAGEF1, PLK1, POLQ, RADX, RIF1, SENP3, SMCHD1, TP53BP1, UBQLN4

Genes annotated directly: involved in, IBA; IEA (4):
HELB, LOC114678803, PARPBP, SHLD1

GO term: negative regulation of double-strand break repair via homologous recombination
Any process that stops, prevents, or reduces the frequency, rate or extent of double-strand break repair via homologous recombination.
Identifier: GO:2000042
Synonyms: negative regulation of HDR; negative regulation of homologous recombinational repair; negative regulation of homology-directed repair; negative regulation of HRR; negative regulation of Rad51-dependent recombinational repair; negative regulation of Rhp51-dependent recombinational repair
Parent terms: is a regulation of double-strand break repair via homologous recombination; is a negative regulation of DNA recombination; is a negative regulation of double-strand break repair
Regulates: negatively regulates double-strand break repair via homologous recombination
